MP:0000223 decreased monocyte cell number
Mus musculus, Enrichr library MGI Mammalian Phenotype 2017

Set type: genes associated with a phenotype

Genes (56):
- Adgrb1 (adhesion G protein-coupled receptor B1)
- Ap4e1 (adaptor-related protein complex AP-4, epsilon 1)
- Arid4a (AT-rich interaction domain 4A)
- Ccr2 (C-C motif chemokine receptor 2)
- Ccr3 (C-C motif chemokine receptor 3)
- Cd177 (CD177 antigen)
- Cd40 (CD40 antigen)
- Cdkn1a (cyclin dependent kinase inhibitor 1A)
- Cebpa (CCAAT/enhancer binding protein alpha)
- Cert1 (ceramide transporter 1)
- Cnn2 (calponin 2)
- Coro1a (coronin, actin binding protein 1A)
- Csf1 (colony stimulating factor 1 (macrophage))
- Csf1r (colony stimulating factor 1 receptor)
- Csf3 (colony stimulating factor 3 (granulocyte))
- Cx3cl1 (C-X3-C motif chemokine ligand 1)
- Cx3cr1 (C-X3-C motif chemokine receptor 1)
- Dcbld2 (discoidin, CUB and LCCL domain containing 2)
- Dhodh (dihydroorotate dehydrogenase)
- Duoxa2 (dual oxidase maturation factor 2)
- Eif4ebp3 (eukaryotic translation initiation factor 4E binding protein 3)
- Flt3l (FMS-like tyrosine kinase 3 ligand)
- Galnt3 (polypeptide N-acetylgalactosaminyltransferase 3)
- Gnmt (glycine N-methyltransferase)
- Gpr68 (G protein-coupled receptor 68)
- Gpsm3 (G-protein signalling modulator 3 (AGS3-like, C. elegans))
- Ifnar1 (interferon (alpha and beta) receptor 1)
- Ifnb1 (interferon beta 1, fibroblast)
- Irf8 (interferon regulatory factor 8)
- Itga4 (integrin alpha 4)
- Kiss1r (KISS1 receptor)
- Lgals3 (lectin, galactose binding, soluble 3)
- Lmo2 (LIM domain only 2)
- Lta (lymphotoxin A)
- Ly6a (lymphocyte antigen 6 family member A)
- Mfap2 (microfibrillar-associated protein 2)
- Mir142 (microRNA 142)
- Mir146 (microRNA 146)
- Mtor (mechanistic target of rapamycin kinase)
- Nacc2 (nucleus accumbens associated 2, BEN and BTB (POZ) domain containing)
- Nras (Nras proto-oncogene, GTPase)
- Pls3 (plastin 3 (T-isoform))
- Pthlh (parathyroid hormone-like peptide)
- Pth (parathyroid hormone)
- Rag2 (recombination activating gene 2)
- Sell (selectin, lymphocyte)
- Serpinb2 (serine (or cysteine) peptidase inhibitor, clade B, member 2)
- Skida1 (SKI/DACH domain containing 1)
- Slfn2 (schlafen 2)
- Slu7 (SLU7 splicing factor homolog (S. cerevisiae))
- Sorbs1 (sorbin and SH3 domain containing 1)
- Spns2 (SPNS lysolipid transporter 2, sphingosine-1-phosphate)
- SULT1C3
- Tmem127 (transmembrane protein 127)
- Trem1 (triggering receptor expressed on myeloid cells 1)
- Vamp3 (vesicle-associated membrane protein 3)
